Organism: Mus musculus
Source: Mouse Genome Informatics, Mammalian Phenotype annotations of single-gene genotypes

Genes whose perturbation gives this phenotype (1):
- Casr (calcium-sensing receptor): Casr<tm1Ces>/Casr<tm1Ces> PMID:7493018

Phenotype: pigmented parathyroid gland
presence of melanocytes and/or melanin in either of the two small, paired endocrine glands, usually found embedded in the connective tissue capsule on the posterior surface of the thyroid gland; they secrete parathyroid hormone (PTH) that regulates calcium and phosphorous metabolism
Identifier: MP:0003114
Parent terms: is a abnormal parathyroid gland morphology
